Compounds and their targets, DGIdb
Organism: Homo sapiens
Each line gives the genes, then the name.

AXIN1 (DTC); CTNNB1 (DTC) -> (+/-)-HYDNOCARPIN
AXIN2 (inhibitor; GuideToPharmacology) -> CW85319
AXL (GuideToPharmacology); MERTK (GuideToPharmacology); TYRO3 (GuideToPharmacology) -> GROWTH ARREST SPECIFIC PROTEIN 6
AXL (TTD) -> DS-1205
AXL (TTD); GAS6 (inhibitor; ChEMBL) -> BATIRAXCEPT
AXL (inhibitor; ChEMBL, GuideToPharmacology, TTD) -> BEMCENTINIB
AXL (inhibitor; GuideToPharmacology); CSF1R (inhibitor; GuideToPharmacology); MERTK (inhibitor; GuideToPharmacology) -> ADRIXETINIB
AXL (inhibitor; GuideToPharmacology); FLT3 (inhibitor; GuideToPharmacology) -> COMPOUND 1 [CRUZ-LóPEZ ET AL., 2019]
AXL (inhibitor; GuideToPharmacology); MERTK (inhibitor; GuideToPharmacology); MET (inhibitor; GuideToPharmacology) -> ZANZALINTINIB
AXL (inhibitor; GuideToPharmacology); MERTK (inhibitor; GuideToPharmacology); TYRO3 (inhibitor; GuideToPharmacology) -> SLC-391
B2M (JAX-CKB) -> GVAX
BACE1 (DTC) -> BYAKANGELICIN
BACE1 (DTC) -> KURARINONE
BACE1 (DTC) -> KMI-1795
BACE1 (DTC) -> SOPHORAFLAVANONE G
BACE1 (DTC) -> KUSHENOL A
BACE1 (DTC) -> (2S)-2'-METHOXYKURARINONE
BACE1 (TTD) -> AMG520
BACE1 (TTD) -> PMID23981898C11d
BACE1 (TTD) -> SCH-1359113
BACE1 (TTD) -> Selective BACE 1 inhibitor
BACE1 (TTD) -> PMID22911925C2
BACE1 (TTD) -> LY-2811376
BACE1 (TTD) -> HPP-854
BACE1 (TTD) -> AZD-3839
BACE1 (TTD, TdgClinicalTrial) -> CTS-21166
BACE1 (inhibitor; ChEMBL, GuideToPharmacology, TTD) -> ELENBECESTAT
BACE1 (inhibitor; ChEMBL, GuideToPharmacology, TTD) -> LANABECESTAT
BACE1 (inhibitor; ChEMBL, GuideToPharmacology, TTD); BACE2 (inhibitor; GuideToPharmacology) -> VERUBECESTAT
BACE1 (inhibitor; ChEMBL, GuideToPharmacology, TTD); BACE2 (inhibitor; GuideToPharmacology) -> ATABECESTAT
BACE1 (inhibitor; GuideToPharmacology) -> COMPOUND 2 [PMID: 22911925]
BACE1 (inhibitor; GuideToPharmacology) -> COMPOUND 15 [PMID: 25699151]
BACE1 (inhibitor; GuideToPharmacology) -> PF-06684511
BACE1 (inhibitor; GuideToPharmacology) -> COMPOUND 12 [PMID:28626832]
BACE1 (inhibitor; GuideToPharmacology) -> COMPOUND 9 [PMID: 26937601]
BACE1 (inhibitor; GuideToPharmacology) -> COMPOUND 16 [PMID: 23412139]
BACE1 (inhibitor; GuideToPharmacology) -> AMG-8718
BACE1 (inhibitor; GuideToPharmacology) -> COMPOUND 13 [PMID: 23412139]
BACE1 (inhibitor; GuideToPharmacology) -> AZD3839
BACE1 (inhibitor; GuideToPharmacology) -> PF-06751979
